negative regulation of translational initiation by iron
Homo sapiens, Gene Ontology annotations

Any process involving iron that stops, prevents or reduces the rate of translational initiation.

Identifier: GO:0045993
Synonyms: down regulation of translational initiation by iron; down-regulation of translational initiation by iron; downregulation of translational initiation by iron
Parent terms: is a regulation of translational initiation by iron; is a negative regulation of translational initiation
Aspect: biological process
Evidence codes: NAS non-traceable author statement

Genes annotated directly (1):
- EIF2AK1 (eukaryotic translation initiation factor 2 alpha kinase 1): involved in, NAS PMID:11036079
